Organism: Homo sapiens
Source: Harmonizome dataset HPO Gene-Disease Associations
Set type: phenotype
Association: gene-phenotype associations by mapping disease genes to disease phenotypes
Measurement: association by data aggregation

Genes (10):
ANKH, CHST3, COL11A1, COL2A1, ELP1, HFE, HGD, MEFV, NTRK1, PRG4

Gene list: arthropathy
A bone inflammation disease that is located_in joint. (Human Disease Ontology, DOID_381)
Link: http://compbio.charite.de/hpoweb/showterm?id=HP:0003040
